Organism: Mus musculus
Source: TFLink, small- and large-scale evidence (part 1 of 4)

Targets (12589):
Nfkbib, Ipo13, Hmgb3, Mtmr14, Cfap298, Ndufb2, Dcakd, Garnl3, Vdac2, Bach1, Fam219b, Serpinb1a, Robo4, Entpd1, Irx1, St3gal3, Pm20d2, Sesn1, Pagr1a, Tm2d2, Eif2ak3, Zfp26, Reep2, Cope, Fbxl9,
Tuba1a, Rbms1, Qars1, Sema4a, Dguok, Dbi, Pold1, Ldb3, Mindy1, Pdzrn3, Dimt1, Sdhaf2, C1galt1, Atxn1, Abcc1, St6galnac6, Zbtb17, Myadml2, Emg1, Sfxn2, Vps41, Lats2, Eml3, Slc38a3, Rassf10,
Oma1, Ube2d2a, Dnajc15, Acsf2, Fhl1, Dmc1, Emc6, Ogt, Cttnbp2nl, Pbx4, Tent2, Prss36, Mndal, Cep290, Ppif, Was, Kif13a, Efcab15, Chst8, Ubxn10, Ern1, Gm3604, Nat8f4, Plekhj1, Mocos,
Prpf38a, Bche, Serpinb9, Mcm2, Acads, Pdia4, Tapt1, Acyp1, Poli, Atic, Col5a3, Pam, Ccdc88b, Gnas, Pip4k2c, Fbxl8, Ca11, Shq1, Rundc1, Zc3hav1, Pdxdc1, Dysf, Tnks, Usp9x, Cebpb,
Hibch, B630019K06Rik, Slc4a11, Kank3, Tubgcp5, Il33, Prr14l, Fam149a, Trim62, R3hcc1l, Ctps1, Slc27a3, Tfec, Psmc1, Ptpn4, Mga, Necab1, Adgrg6, Chrnb1, Cpsf4, Nhlrc1, Cyb5b, Atosb, Tenm4, Mettl9,
Gfap, Etv4, Acp2, Fan1, Fcnb, Nkx1-1, Col13a1, AU040320, Ndufc1, Cldn11, Spopl, Zfp511, Plekhm2, Pik3c2a, Tcea2, Dynlrb1, Akap11, Trappc1, Prss8, Lrp10, P2rx3, Niban1, Khk, Mindy3, Zbtb34,
Hemk1, Dusp3, Dnajc5, Gscdt, Zbtb39, Pgrmc1, Eif2b3, Abcf3, Acot8, Sun2, Ppp1r9b, Mobp, Erap1, Vps54, Tvp23a, Raf1, Cers6, Cep85l, Dhrs7, Tle3, Dop1a, Muc4, Smn1, H2-Q7, Nutf2,
Lypd8l, Ndufa9, Npas2, Srsf1, Zswim8, Gipc1, Rhobtb1, Gin1, Zfp426, Cpt2, Rac1, Cnnm3, Ppp1r16a, Nav1, Tut4, Trak1, Rab10, Rorc, Prx, Phyh, Camkk1, Grhl1, Ift172, Csnk1e, Esco2,
Phf20l1, Tmem108, Sh3d19, Irx4, Sox11, Zbtb21, Slc2a10, Ccdc47, Scmh1, Mrpl1, Syf2, Znrf2, Epop, Zfp90, Tyw1, Ulk4, Rpp38, Actb, Hint3, Plvap, Szt2, Fam162a, Arid3b, Arl2, Zfp68,
Pctp, Prag1, Dhx33, Lmnb2, Pts, Sp3, Pik3c3, Clk4, Uck1, Stox2, Cyb5r4, Atp5mk, Raver2, Pknox2, Zfp84, Mall, Smim30, Shcbp1, Ly6m, Hgfac, Ttll12, Nod2, Dolpp1, Asf1b, Plagl1,
Gm10699, Ctif, Ripor2, Dnpep, Fam3c, Prep, Zfp874a, Trak2, Ccdc150, Chchd1, Cgn, Gm9925, Rab1a, Vps18, Col4a2, Snx3, Mrc1, Ndufa12, Cenpp, Gipc3, Stxbp3, Lztr1, Ddx11, Lrit3, Emc9,
Abcb9, Hpcal1, Sephs1, Pgap4, Armcx6, Hypk, Taz, Lztfl1, Ank3, Tpt1, Hmgcr, Herc4, Parp2, Gfm2, Zc3h14, B3gnt5, Csrnp2, Zcwpw1, Rab17, Rassf5, Morn5, Septin7, Dph5, Ttc27, Nup88,
P4ha2, Nap1l3, Fbxl13, L3hypdh, Galt, Pigq, Nckap5l, Map2k7, Zfp212, Snrnp35, Ubox5, Dram2, Cdc34, Dut, Srp72, Ndrg1, Mb21d2, Cd81, Bcat2, Prr5l, Slc3a2, Dera, Adgrg5, Arid2, Ufsp1,
Cibar1, Ssrp1, Ebna1bp2, Eif2ak1, Bcl2, Casp8, Rab24, Coq8a, Dnm2, Pin1, Uggt1, Bach2, Xpc, Cadm1, Psmd10, Ppp1r26, Smad7, Ncoa6, Tsen54, Gen1, Rpl18, Rfc5, Tubgcp4, Grik5, Pkd2,
Nme2, Atp5mf, Lbx2, Bloc1s2, Pip5k1a, Idh3b, Cspg4b, Bcl7a, Pard6g, Il17rd, Tor3a, Tmco6, Ralgps1, Tspyl5, Fbxl7, Kif19a, Rrad, Polg2, Tbc1d25, Eps8, Rbpms2, Ak2, Ncor2, Ints9, S1pr1,
App, Cep83, Pear1, Sipa1, 9430015G10Rik, Otop2, Cd36, Map2k6, Tmem120a, Vps4a, Rab12, Cdc42ep2, Trim26, Prim2, Prim1, Eif3j1, Tbp, Klhl35, Ankrd52, Plxnb2, Rsl1d1, Hand2, Lta4h, Pex19, Rnf166,
Papss1, H2-Eb1, Adcy7, Mier1, Phf10, Cd44, Gramd1a, Amigo2, Plbd2, Mtnd5, Ifi211, Rack1, Tspan2, Anxa5, Fbxl21, Kxd1, Svil, Otud5, Sipa1l1, Xk, Exosc9, Mageh1, Eno1, Rpp25, Iqcc,
Slc16a10, Arid1b, Kif3a, Esco1, Smox, Prdm15, Serpine1, Zfp646, Tipin, Rbm34, Dsg1a, Cltc, Irf8, Zbp1, Ublcp1, Atp2b4, Gpr137b, Id1, Gpr50, Aldh1a3, Clhc1, Golt1b, Zfp36l2, Trim14, Lrrc4b,
Abcc8, Ccdc73, Traf6, Slc30a4, Gm28047, Sass6, Vcp, Hp1bp3, Ptpn1, Ift56, Polm, Pcdh9, Cdh22, Ndufv1, Cenpb, Arhgef37, Metrnl, Mvd, Nceh1, Impdh2, Klhl13, Ddias, Lrrc10, Suds3, Slc7a15,
Rad23a, Prickle1, Mfsd11, Lrp6, Chst12, Pex5, Fbxo48, Crlf3, Limd2, Hif1an, Snrnp70, Trim23, Polr2d, Ube2m, Arpc1b, Phlda3, Uspl1, Fgfbp1, Trip4, Fra10ac1, Ppil3, Uba6, Bin2, Prr3, Mark2,
Hsbp1, Mbd3, Fxyd1, Kif3c, Lamb2, Mras, Trim15, Polr3e, Uggt2, Sri, Clptm1, Dis3l, Borcs6, Bri3bp, Ets1, Fam117a, Pld3, Tex10, Pidd1, Cfap157, Sf3b2, Cherp, Tcf12, Cdkn2aip, Prkacb,
Abcb6, Atl2, Adam11, Elavl2, Olfml2b, Dmac2l, Hjv, Cavin3, Gpatch11, Sgcd, Tssk3, Stk38, Zfp672, Umad1, Sack1d, Hpgd, Gatad2b, Fyco1, Gm6034, Commd9, Numbl, Ubqln4, Zfand2b, Gpc1, Prrc2b,
Ndufa3, Capn2, Prelid3a, Asxl1, Elapor1, Fibin, Fbxo46, Kcnc3, Ampd2, Snrpc, Pin4, Cnot9, Cbfa2t3, Smpd2, Desi1, Prpf31, Arsk, Cpne8, Rala, Naga, Rgl1, Pno1, Wnt9a, Clpx, Prdx3,
Cemip, Rbl2, Tshz2, Tle5, Msrb3, Eri2, Zfp638, 2610318N02Rik, Rsph9, Klrg2, Gosr2, Phactr4, Sec23a, Icmt, Top2b, Gdpgp1, Adgrd1, Wdr13, Coq6, Bpgm, Agtr1a, Gla, Snrpb2, Lair1, Tma7,
Rps9, Alg1, Ccdc85b, Irf5, Marcksl1, Plcb1, Rab6a, Npc1, Zc3h7a, Znrd2, Mettl17, Eif3i, Fgr, Mtif2, Pgghg, Usp40, Cdk12, Ercc5, Clec4a3, Lyst, Slc26a10, Ciapin1, Rhd, Znhit2, Plekho2,
Ccdc13, Vkorc1, Ing4, Gata4, Tox2, Ptpn21, Ltc4s, Elob, Zfp777, Slc16a6, Pfkm, Wdr11, Kif1b, Samd1, Pbk, Fastk, Uri1, Lonrf1, Trp53i13, Syncrip, Rad51ap1, Pkp3, Aldh1a1, Gcfc2, Socs6,
Timm10b, Ggn, Il11ra1, Ogdhl, Cyp46a1, Kmt2a, Supt20, Fam111a, Rarb, Dstn, Mafg, Rad21, Ncbp1, Eif2b2, Fam110b, Prmt7, Kif1c, Cacna2d2, Ddx52, Zranb2, Vhl, Zbtb8os, Kif23, Gpr107, Naf1,
Alkbh5, Pnldc1, Fbxw17, Zfp354a, Prpf40b, Cpd, Fmnl2, Mief2, Zfp185, Ttc8, Chchd5, Ints10, Fam76a, Gm49486, Gm5468, Ndufb10, Syt15, Rnf138, Anp32b, Nr2c2ap, Il6ra, Rnf152, Cep57l1, Sbf2, Hopx,
Noxo1, Spmip7, Tgfbr3l, Phc3, Bcar3, Lpgat1, Sycp2, Zxdc, Btbd6, Hsf4, Prkag3, Inka1, Tmem106b, Erh, Cdyl2, Drd1, Tead2, Hcls1, Tssc4, Pck2, St8sia1, Ghitm, Rnf227, Fpgt, Rae1,
Slc16a14, Wdr4, Phka2, Dnajc24, Acp3, Tti2, Dpy19l4, Fam114a1, Stoml2, Rcn3, Sptb, Rtel1, Arfgap1, Eif4h, Slc39a6, Cdk10, Or1x2, Kdm5b, Snx22, Creld1, Msx1, Ppara, Tmem69, Armc3, Rbmx2,
Zfp592, Sgca, Grik4, Ubash3b, Ca14, Nosip, Anks3, Rbfa, Gpr146, Tia1, Rbm17, Tmem167b, Rufy3, Tmem158, Ten1, Acy3, Cox4i2, Rufy4, Snapc4, Zdhhc9, Six2, Smim7, Mccc1, Isg20l2, Mybl2,
Emid1, Fndc11, Hacd3, Ttc39a, Nbeal2, Tead3, Anapc13, Enpp4, Eif5b, Cops7b, Cdr2, Gins3, Larp4b, Ppp3cc, Acot13, Tm2d3, Ccnq, Hdc, Asb1, Adam22, Kdg4, Slc6a20a, Ifit2, Fastkd5, Gng11,
Srm, Zfp280d, Tbc1d5, Lipt2, Adamts17, Tigd5, Stxbp5l, Plxna3, Rnf20, Taf4, Gm17324, Rassf8, Kif14, Itgb4, Zfp773, Zfp810, Osbp, Phtf2, Rab26, Gse1, Tbc1d22b, Brox, Mcm7, Ggnbp1, Hapln4,
Hps4, Cfap100, Prelid2, Kctd2, Mettl1, Tnrc6b, Meak7, Snx27, Rpl10, Klhl32, Adar, Tdrkh, Epha7, Nos1ap, Trbj2-5, Rpap3, Gabarapl1, Pum3, Dcaf13, Mafb, Thumpd2, Itgb2, Snrpf, Farsb, Nqo2,
Mrpl24, Taf1d, Traf1, Mogat1, Zfp652, Lrp2, Dnah1, Stk38l, Vdac1, Gar1, Naa20, H2-DMb1, Pebp1, Timm21, Fam131b, Col18a1, Smad4, Rad54l2, Gtf2h2, Proser2, Mettl25, Deup1, Morf4l2, Aplp1, Gins4,
Trappc6a, Prdx6, Usp12, Supt3, Ppp2r3d, Plekha4, Sarm1, Selenom, Os9, Sord, Rnf34, Zfp11, Plekha5, Sp140l2, Trim30b, Porcn, Zc3h12c, Atf7ip2, Appl2, Pdzd2, Ptma, Tbccd1, Pcmtd2, Fbxo11, Smyd1,
Mphosph6, Parp16, Pias1, Slc39a11, Notum, Arpc1a, Vta1, Rpp14, Srrm3, Micall2, Cadm2, Cntfr, Gfra2, Glipr2, Cpox, Gli2, Lekr1, Nudt9, Inhca, Cast, Rad51ap2, Polr1g, Fnip1, Or10aa1, Crtap,
Pmaip1, Limd1, Bmp7, Gna13, Prss46, Tmem186, Chfr, Prob1, Arl5b, H2ac20, Fam234b, Pcyox1, Galr3, Dhrs11, Zup1, Zfp688, H2bc18, Igf1, Pdpk1, Rtn4, Ramacl, Mrfap1, Abhd5, 6430548M08Rik, Sbno1,
Slc48a1, Twnk, Cpeb3, Mre11a, Gm16181, Erbb2, Igsf11, Trappc4, Ptch1, Ifit3, Asns, 2410002F23Rik, Mastl, Upf3b, Def6, Zfp446, Sox18, Ttn, Lsp1, Matcap1, Hira, Gnb4, Tspan33, Ankfy1, Il25,
Plekhf2, Magel2, Eva1c, Cep20, Zfp512, Plpp1, Ctsd, Pgap3, Qsox1, Snx8, Zfp292, Ppfia1, Dnajb11, D930048N14Rik, Rnf8, Cops6, Cox6b1, Cited4, Bpnt2, Umps, Oas1e, Myh7b, Slc25a30, Sox17, Esrra,
Pip4k2b, Hpf1, Bcl11a, Micu1, Usp19, Phyhd1, Rbm26, Sft2d1, Rap2a, Rbm10, Stk11, Harbi1, Gpaa1, Clip2, Dohh, Erp29, Borcs7, Dusp4, Alpk1, Twist1, Ganc, Igf2bp3, Upp2, Zbtb45, Zfp407,
Mtnap1, Ap5m1, Smyd4, Tceal1, Ptges3l, Pex12, Spata1, Nmt1, Naxe, Clec3b, H13, Fen1, B4galt4, Wdfy3, Ruvbl1, Zbtb37, Ptgir, Arap1, Ide, Pkd2l2, Glg1, Map9, Pard6b, Zfp970, Maf,
Cyp20a1, Fcgr4, Aldh4a1, Drc1, Slc25a3, Dnajc3, Wfdc3, Pdcl, Atad2b, Sgsh, Nr1h2, Invs, Rab32, Cd24a, Hyal2, Sik2, Bcam, Syngr4, Hexb, Ccdc78, Cyth3, Ift57, Ddb2, Sdhaf3, Inava,
Pcnx3, Gtf2f2, Ifngr1, Snx29, Pot1b, Etfa, Gopc, Laptm4a, Coxfa4l3, Baalc, Ppm1d, Cenpq, Kpna4, Arfgap3, Pms2, Nudt16, Osgepl1, Magi3, Arhgap22, Top3a, Tfpt, Snf8, Brd1, Efnb3, Ttc19,
Smim11, 4930447A16Rik, Ypel5, Eef1a1, Htr7, Gm6871, Rab3c, Tldc2, Gchfr, Dcaf12l1, Cdk11b, Zfp142, Max, Tro, Tnfaip8l3, Zfp322a, Mettl21a, Zcrb1, Rsbn1l, Tmem209, Mta3, Snrpd1, Zkscan5, Nf2, Rab11b,
Kcnj4, Plpp3, Pdxk, Actr6, Atrx, Kcnb1, S100a14, Aarsd1, Hnrnph2, Nt5c3, Gng8, Tnk2, Basp1, Xrcc3, Elavl3, Kbtbd12, Smpx, Cfap69, Ccnc, Rpl23, Cryzl1, Stxbp1, Mtg2, Tmem87a, Angpt4,
Mnmip1, Map4, Pola1, Stk24, Stil, Zfp518b, Ccar2, Madcam1, Ect2l, Tcp1, Mrpl13, Cep41, Egr3, Psmg1, Pdia5, Hus1, Lats1, Csnk1g3, Med10, Dok4, Crip1, Mis18a, Cdc16, Hbp1, Olfml3,
Tmem147, Hunk, Elfn1, Adk, Rrs1, Rsad2, Cnst, Rpl27, Mcee, Rwdd3, Ssbp1, Ggt5, C1qc, Tbrg1, Gm17617, Dcaf8, Septin6, Prr13, Eef1e1, Paip1, Axin1, Rpl4, Ndufaf5, Armc8, Gpatch4,
Acy1, Pik3r5, Zbtb1, Diablo, Nanog, Dbt, Exoc5, Cplane2, Ccdc43, Aurkb, Slamf9, Aatf, Eef2kmt, Ythdf3, Saxo2, Nop58, Mxi1, Rnf123, Setd1b, Tnpo3, Gm29609, Cenpu, Rubcnl, Plekhh2, Dusp22,
Eya1, Slc7a5, Kiss1r, Ctsc, Cox6c, Stat5a, Tnrc6a, Eed, Zkscan16, Haus1, Gtf3c4, Nucks1, Ndufs5, Als2cl, Arhgap21, Ube3b, Ccnb1, Gss, Lgalsl, Txnip, Opn3, Gatad2a, Cabp1, Gm5444, Nudc,
Nudt5, Cyb5d1, Bambi, Bbs9, Cdca8, Papln, Tanc2, Ccrl2, Gpcpd1, Rabep2, Pbx3, Pbrm1, Eif5a, Ssmem1, Blmh, Dnajc12, Dlg1, Zc3h4, Ints5, Pcdh7, Rps18, Slc30a6, Klf2, Naglu, Ago1,
Insm2, Cacna1a, Dtwd2, Spta1, Itgb1bp2, Pogz, Sorl1, Sh2b1, Nup43, Armcx1, Purg, Itm2c, Gdi2, Pex11a, Mrm3, Sec31a, Fam124a, H2aj, Catsperg1, Mterf2, Fgf2, Slc25a23, Yif1b, Abhd13, Nck1,
Vgll4, Lingo3, Ccna2, Peg10, Tbx3, Mid1, Atp6v1g2, Eml2, Stard10, Fignl1, Ly6g6d, Brf2, Cd300lb, Glrx3, Ube2ql1, Fkbp9, Prodh, Hddc2, Mtmr2, Fus, Srpk2, Zfp414, Napa, Ifit1, Snw1,
Daxx, Cdin1, Bmpr1a, Wdr76, Gfpt1, Oxtr, Itga11, Exd1, Entpd2, Thap11, Cmtm3, Abhd10, Slc2a4, Tbx18, Psmd3, Cerk, Brca2, Uqcc2, Thoc2l, Trub2, Mroh8, Pram1, Eef1g, Grk5, Pbld2,
Rpl36, Zfp36, Borcs5, Lca5, Arhgef1, U2af1l4, Unc50, Tex2, Pkig, Hs3st3b1, Dennd4c, Rabl2, Slc11a1, Lrrfip1, Irf7, Ikbkb, Accs, Mink1, Nek11, Ahcy, Snupn, Bmp6, Dedd, Itgb1bp1, Adra1b,
Usp16, Slc25a34, Hmmr, Sergef, Hdhd5, Baz1b, Gprc5a, Crk, Rapgef2, Zfp1008, Ass1, Trappc2l, Zwilch, Chd5, Plscr2, Irgm1, Trappc12, Lama2, Bbs1, Pgd, Chsy3, Gpr180, Kat5, Tmem160, Nit1,
Smchd1, Gm10392, Sp4, Fhad1, Rbmxl2, Tm2d1, Ss18l2, Stam, Snx32, Rbis, Dvl2, Uqcrc1, Fcgr2b, Zfp599, Dstyk, Brd3, Stx1a, Gk, Zc3h6, A930002H24Rik, Brd10, Tmod3, Zfp618, Gatd3a, Pecr,
Pde7a, Slc35a4, Ddx46, Grb14, Cxadr, Tchp, Smad5, Hsp90ab1, Slfn3, Mrpl45, Chmp6, Xylt1, Zfp280b, Nfil3, Nnat, Ldlr, Ly6e, Gfra4, Zfp383, Got1, Zfp266, Adgrv1, Mmadhc, Ndufb11, Pdia6,
Plau, Fam199x, Ift70b, Cstf2, Kif5c, Csrp2, Lyrm4, Wnk1, Intu, Gm10306, Tmem42, Mfap3, Scnm1, Ttc24, Rnf44, Ttyh3, Xpa, Pom121l2, Gbp9, Tll2, Cyp27a1, Tk2, Zcchc2, Cic, Auts2,
Zfp830, Pigk, Atp6ap1, Gon7, Kctd5, Ndufs8, Hnrnph1, Abca9, Zdhhc12, Zfp704, Lrif1, Tmem47, Galnt6, Tnip1, Ybx3, Sox21, Tnf, Frmd4b, Cdc7, Prmt6, Cyc1, Gpsm2, Fbxo10, Taf15, Ndufa13,
Dnajb9, Ccdc124, Zfand3, Phf11, Dcxr, Eif2b5, Icam2, Ammecr1l, Map3k2, Slc12a7, Mansc1, Il6, Lrpprc, Atp6v1h, Myo1f, Foxa3, Cacfd1, Igf1r, Luc7l, Zfp867, Ndufb3, Cdh24, Il2rb, Myo6, Rbm8a,
Kdm4b, Actr3b, Ppme1, Mnd1, Cyp2s1, Phf21b, Rif1, Ddx27, Mrps21, Slc25a46, Rnf125, Jun, Rnf214, Lpar6, Sap30bp, Rnf25, Cldn12, Yod1, Pheta2, Kcp, Pkdcc, Gtse1, Scn7a, Map1lc3a, Gm21974,
Vps13a, Ift81, Stard7, Abracl, Eif5a2, Sox13, Ppip5k2, H2ac18, Cox5a, Col3a1, Trabd2b, Cav2, Rassf2, Dnaaf19, Ccdc192, Rph3a, Irag2, Tfe3, Eif1ax, Arhgap19, Trex1, Tent4a, Arhgap24, Met, Spag4,
Oprd1, C2cd4b, Ap5s1, S1pr2, Arhgap30, Pbld1, Traf2, Sidt1, Plekha6, Stk11ip, Gls, Lrtm2, Echdc3, Psmb9, Slc14a1, Anxa7, Iqgap3, Tek, Ier3ip1, Tuba4a, Ska1, Hfe, Tuba1b, Cad, Siah1a,
Isca2, Rps3a1, Faf2, Grwd1, Sod2, Dcps, Nadk, Dzip1, Tmem182, Vps9d1, Flot1, Zfp871, Adamts14, Plin2, St6gal1, Pnma8b, Pdgfc, Ccdc68, Dnai4, Nol6, Nipal3, Agfg1, Pxdc1, Zswim9, Rtraf,
Cyb561, Rbbp6, Nid2, Gdf3, Cggbp1, Arhgap40, Cabin1, Ankhd1, Polr2a, Ccdc174, Ifi27, Ctdp1, Ppp1r13b, Snap47, Robo1, Ccdc57, Nxn, Ubc, Rfesd, 2410137M14Rik, Fgf1, Gsdme, Nkain2, 2310009B15Rik, Mcoln2,
Timp4, Ccnh, Akr1b1, Casq1, Igfbp4, Neurl2, Itpr1, Ralb, Tbcd, Ppard, Rab4b, Gxylt2, Meis1, Cep57, Itpa, Alkbh3, Zfp644, Pde3b, Piezo1, Selenop, Rtp3, Rnf31, Ifi209, Ggnbp2, Mfap3l,
Taf3, Ubr3, Rras2, Fam107a, Slamf8, Ccn5, Fgf16, Pcif1, Ccnd1, Ndufaf2, Pdgfrb, Cep85, Usp32, Pla2g7, H1f3, Actr10, Trbj2-3, Nuf2, Dcun1d1, Fam43a, Atm, Usf1, Ttc39d, Or10ah1-ps1, 1700056E22Rik,
Usp2, Acss3, Lrrc59, Gpatch8, Tesk1, Slc27a4, Stxbp2, Plekha2, Zcchc14, Cenpt, Tomm5, Gclm, Tmem161a, Rnf7, Ccdc61, Ctnna3, Ereg, Atp10d, Eif4e3, Rbms2, Atp8b1, Adgrl1, Cpt1c, Hoxa1, Tom1l2,
Sec61b, Grn, Ap2m1, Tspyl4, Cyld, Phf23, Uty, Uhmk1, Ibtk, Hdgf, Magoh, Cldn15, Nppb, Zfp746, Luc7l3, Vrk1, Cdh13, Acp6, Shd, Abca8b, Klhl3, Rnps1, Osbpl8, Rasal3, Ttyh2,
Kcnj8, Nop9, Fgf17, Rit1, Golph3, Rbm46, Ndrg2, Dvl1, Itga9, Cltb, Denr, Arg2, Dll1, Clic5, Pdzd8, Ssr2, Usf2, Trnau1ap, Nedd4l, Fbxo3, Aldh18a1, Pacsin2, Ttc38, Vcf2, Pip4p2,
Jak1, Ucp3, Ccl25, Csnk2a1, Hhat, Sycp3, Slc25a16, Dcaf11, Zbtb7c, Ptdss2, Slc33a2, Aars1, Slc68a1, Map2k3, Fam53b, Atpsckmt, Egln1, Rmnd5b, Pcdhga1, Kat14, Trappc13, Rnf111, Zfp318, Mycn, Lag3,
Npr2, Wrap53, Maml1, Cdc25b, Hhex, Hnrnpdl, Timmdc1, Sgf29, Klc1, Cisd3, Ephx2, Naa10, Net1, Nlgn3, Fhod1, Copz2, Cc2d1b, Sfswap, Atg10, Rps6, Plxdc1, Uqcc1, Kdelr3, Mapk9, Ahnak,
Dmtn, Cox6b2, Zfp759, Cog3, Timm50, Crhr2, Ino80d, Itga8, Ube2r2, Gdi1, Cmc2, Vcan, Ap1g1, Usp20, Lrrc73, Nfe2l1, Zfp516, Rnmt, Cbx5, Mmd, Tnfrsf10b, Cnrip1, Sdc3, Cdkn1a, Pfdn1,
E2f2, Plaa, Srgn, Ush1g, Mcl1, Adam9, Nrp1, Pard3, Src, Tpgs2, Stkld1, Atn1, Slfn2, Sirt4, Arhgef12, Mid1ip1, Vars1, Gins2, Smpdl3a, Pdzd11, Rnf149, Klhl8, Asah1, Cs, Dph7,
Ndufa8, Zfp760, Slc15a4, Wnt9b, Wdr53, Phf3, Mms22l, Tgfbr2, Sh3kbp1, Nkd2, Dpf3, Xpnpep3, 1110004F10Rik, Rps28, Zfand6, Plxnd1, Slc35a3, Fut9, Arhgef3, Iars1, Hnrnpc, Mxd4, Plod1, Smarcal1, Trappc11,
Gorasp2, Gm6899, Tpr, Anapc10, Psmd6, Prr5, Them6, Katnb1, Rasal2, Popdc1, Cd55, Hmgxb3, Rmc1, Rab39a, Togaram1, Krtcap3, Cyp2d22, Rab6b, Ext2, Zfp560, Echdc2, Pkmyt1, Dpm2, Efnb1, Pvr,
Zfp39, Ube2j2, Adamts6, Fsd1l, Spry4, Dgat1, Fyttd1, Igf2, Armc9, Homer1, Npepps, Usp1, Tulp4, Mrgprd, Gimap6, Dpy19l2, Capzb, Appl1, Mgp, Donson, Mttp, Dus3l, Myoz2, Dbndd2, Hdac8,
Trpm2, Hectd4, Prpf39, Sall2, Sae1, Arhgap9, Slk, Bcl6b, Aurkaip1, Lrp5, Slc4a7, Corin, Yars2, Cadps2, Sinhcaf, Prrx1, Yeats2, Sec63, Tbc1d9b, Shoc2, Osbpl10, Zfp526, Ahctf1, Sgk1, Pofut4,
Ppfia4, Brca1, Egflam, Srgap3, Rxra, Bcas3, Adgrb1, Khdrbs2, Kcnj10, Ptges2, 2610028H24Rik, Gcdh, Sod1, Kcnq1, Irf1, Zfp768, Rps3, Ube2a, Nup35, Cog2, Pid1, Angptl7, Golm1, Bola1, Tm9sf4,
Ift27, Elmod3, Fbxo36, Usp21, Usp49, Surf4, Hsd11b1, Sccpdh, Lat2, Meaf6, Gpr153, Slc22a15, Gmnn, Gnpda1, Emc10, Mapre3, Zfp451, H2bc14, Garre1, Cnpy3, Tmem11, Pcyt1a, Scfd2, Prdm9, Lig1,
Acsl1, Mamdc4, Mbnl2, Atf1, Slfn5, Nexn, Fbxl22, Iffo1, Mfhas1, Naip2, Gpt2, Tctn1, Col4a3, Fdxacb1, Bcl2l15, Sh3bp2, Blnk, Abcb1b, Nek9, Arid4a, Opa1, Anapc16, Tmem88, Fgfr4, Scamp2,
Abraxas1, Gorab, Wdr70, Ankrd12, Mon1b, Cdc20, Klf7, Rnaseh1, Mrps16, Pdpr, Dync1h1, Mtnd6, Gabpb1, Nmbr, Cacnb4, Tmem14a, Dync2i1, Tbc1d17, Zfp788, Stx16, Prr12, Mrps28, Mycbpap, Maff, Gmppb,
Slc25a1, Ewsr1, Itsn2, Gata5, Chrm2, Slc25a11, Plcxd2, Lpar3, Mfsd12, Piga, Ccm2l, Gpd2, Yae1d1, Lcmt1, Tomm6, Serpini1, Myocd, Rbbp9, Ss18, Snrnp27, Psmb5, Mrpl40, Ldlrad4, Naa38, Bora,
C8g, Ppil1, Ttc41, Nasp, Smim10l1, Ints11, Slf2, Serf2, Ankrd35, Nap1l5, Xpot, Grin2a, Gstm3, Myl6b, Rpl3, Ism1, Mrpl15, Impact, Gramd4, Thnsl1, Gm5113, Scgb1c1, Sirt3, Gpr137c, Txndc16,
Parvb, Ccdc9b, Gbgt1, Rrp7a, Ca8, Las1l, Fgl2, Psmb1, Rara, Mrps18b, Clec4a2, Apba3, Zfhx2, Btg1, Defb42, Ganab, Slc45a4, Nupr1, Sema3c, Fitm1, Elmo3, Sirpa, Myot, Cox10, Zfp524,
Gm10337, Prkd2, Rcl1, Cep89, Klhdc1, Notch1, Mrrf, Apold1, Atad1, Trim9, Ccdc138, Cul4b, Fubp3, Pdcd10, Hras, Fthl17f, Prkar1b, Rufy2, Accsl, Pus10, Syt3, Rps11, Nckipsd, Nme1, Wbp11,
Nnmt, Maml3, BC051142, Tmc5, Fundc1, Spaar, Dgat2, Zfp30, Vipr1, Tcea1, Plxna1, Cdkn1b, Golga2, Il13ra1, Ctla2a, Prps1l3, Zfp207, Hook1, Rpl32, Hdgfl2, Gabpb2, Sulf2, Rfc4, Rnf19a, Kri1,
Lnx2, Taok3, Arl15, Trabd, Shc3, Arhgef25, Plpp5, Naa15, Doc2g, Vegfa, Idnk, Kifc3, Fbxw11, Nagpa, Commd8, Tmem154, Btf3l4, Scyl2, 6430550D23Rik, Qrsl1, Cercam, Zfp449, Clip1, Bcdin3d, Etfrf1,
Asphd2, Mybphl, Cenpf, Zyx, Ror2, Bmp2k, Ube2t, S1pr3, Haus5, Lamp1, Pik3cd, Med1, Asb8, Zfp354b, Dcaf6, 4930503L19Rik, Slx1b, Gas7, B4gat1, Rusc1, Iws1, Pelo, Anapc4, Fam168a, Etfdh,
Erich2, Heatr5a, Gm10643, Tmem230, Rnaseh2a, Arhgap1, Sin3b, Slc44a2, Fam234a, Sstr1, Nusap1, Sult1a1, Klhdc8a, Recql, Skic8, Pdcd2l, Podxl2, Nqo1, Ppm1j, Fads3, Zfp936, Renbp, Nucb2, Ddx47, Mtcl2,
Abl2, Ugcg, Gcat, Pag1, Itih3, Arpp19, Palmd, Fmo5, Ppdpf, Psmd4, Miga1, Kdm4c, Cdc14b, Pole, Trip10, Elf4, Pms1, Crnkl1, Zfp523, Atoh7, Cox8b, Pold4, Wsb2, Utp4, Aldh6a1,
Arid4b, Homez, Creb5, Foxc2, Thrsp, Tex14, Gsto2, Ehbp1, Pik3r4, Rasl11a, Mfap1a, Zfp729b, Hsd17b14, Ercc8, Cd59b, Cmpk2, Axin2, Leng1, Smarcc1, Zfp608, S100a4, Strip1, Cyb561a3, Exog, Hgs,
Cyp2u1, Bcl3, Zfp697, Fmr1nb, Ndnf, Fkbp15, Vash1, Nr1d1, Mospd2, Atf7ip, Atp7b, Magohb, Map3k8, Traf7, Gan, Pln, Wtap, Msh5, Kansl1, Itga6, Thoc6, Pi4kb, Lsm10, A830005F24Rik, Parp11,
Dgke, Use1, Manba, Tubb2a, Grm4, Tarbp1, Calr, Yjefn3, Chchd2, Suox, Ptprf, Csf3r, Flt1, Castor2, Akap9, Get3, Klhl20, Lcorl, Zfp160, Deaf1, Ccdc167, Pde10a, Smim17, Mogs, Plekhg5,
Sec14l1, Padi2, Cysltr2, H2-Q6, Nudt4, Trmt1l, Mill2, Tpra1, Kif2c, Trap1, A030005K14Rik, Hykk, Hivep2, Urb2, Coil, Ube2d1, Ndel1, Ccdc126, Ccdc15, Il1r2, Mcm10, Tmtc2, Ddx21, Hspa4l, Arhgef7,
Clstn1, Ppat, Ndufa2, Pnpla7, Ippk, Rpl39, Tmem260, Wasf2, BC024978, Dnph1, Zfp143, Trdmt1, Pex10, Itpkb, Cfap20dc, Edar, Tmco1, Rab33b, Pm20d1, Hipk1, Txnrd1, Trpm7, Gtf3c5, Me2, H2bc21,
A930004D18Rik, Zfp989, Aplnr, Tut7, Wdr59, C1qtnf12, Cdk5rap1, Pdlim3, Chd2, Wnk2, Fdx2, Phc2, Ppib, Tmpo, Dctn5, Acox1, Fchsd1, Marchf8, Mthfsd, Kdm1a, Cfap300, Gnl3l, Dnali1, Ptprk, Secisbp2l,
Asb12, Pagr1b, Zfp710, Ttc33, Zeb2, Vti1b, Cfap54, Nhej1, Tgds, Hacd4, Med12l, Tspan9, Pou6f1, Azi2, Lrguk, Gm10778, Jade2, Utp14b, Vps37c, Rab5b, Mtmr1, Gprasp3, Msh3, Pgpep1l, Gnai2,
Hacd2, Trappc2b, Tas1r1, Wdr18, Parp3, Rbsn, Zfp748, Dexi, Rbm33, Eif3m, Rnf38, Ccdc158, Sfmbt1, Hmg20b, Smc4, Rab38, Zfp382, Mecp2, Tmem128, St7, Atp9a, Stum, Ablim2, Ccdc34, Map7d1,
Ebf1, Rerg, Ltn1, Rfc2, Bcl7c, Nectin2, Iqcg, Riok3, Ap5z1, Ano1, Reep1, Igbp1, Ctnna1, Slc35d2, Wdr36, Ube2g1, Pip5k1c, Bnip2, Pwp2, Fbn1, Enthd1, Smarcd1, Il17ra, Rps7, Gm13278,
Tasp1, Pla2g4e, Odf2l, Gm12185, Rin2, Tmem87b, Lama1, Sesn3, Rsl1, Stn1, Gm13275, Actc1, Tnfaip8, Ppp1r18, Slc30a2, Nrn1l, Sh2d5, Rnf121, Stmn1, Hnrnpa2b1, Agrp, Zbtb2, Exosc7, Cacybp, Rhot2,
Emc2, Pdk4, Ppp2r5c, Calm1, Mvp, Polr3h, Trim41, Cacng7, Skp2, Jpt1, Akain1, Rpain, Rora, Arl10, Capns1, Cbln1, Septin5, Prss23, Xpo5, Nkx2-5, Stim2, Sec16b, Itgb6, Creb3l3, Tubb2b,
Cdkn2b, Pitrm1, Ky, Ankrd2, Enpp5, Nvl, Sar1a, Pitpnm2, Prmt2, Ubiad1, Rhbdd2, Gimap9, Tmem183a, Med7, Casp3, Dnmt3b, Tceal9, Sertad3, Ube2b, Gm14325, Exoc4, Tesk2, Bace2, Faim, Aqp11,
Pkdrej, Hsd17b2, Man1a, Sash1, Zfp521, Adamts15, Rfx7, Ddx41, Paics, Nudcd3, Tspan5, Nfkbid, Trpc4ap, Ap3m2, Vrk2, Wif1, Tspoap1, Atp6v0b, Pnpla8, Fosl2, Elp6, Suco, Mef2a, Ppp1r36, Ints2,
B3gnt7, Rrp36, Nfrkb, Imp3, Pde5a, Prrt1, Ccdc28a, Fas, Haus3, Lrp8, Tcf4, Ppp2ca, Zbtb42, Nxpe3, Raly, Afdn, Chp1, Sik1, Cfap119, Prpsap1, Fkbp2, Pard3b, Spaca4, Irak2, Rrp15,
Kcnk2, Arhgef11, Pigf, Gabre, Ptprd, Supv3l1, Il27ra, Itpka, Zdhhc4, Fbxo22, Twf1, Pitpnc1, Mospd1, Krt18, Gm20449, Hadhb, Foxk1, Spats2, Ylpm1, Rab3a, Rsl24d1, Rap1a, Pmel, Pde7b, Mgst1,
Rex1bd, Rnf103, Herc2, Mplkip, H1f4, Slc25a12, Rab23, Ndufb5, Galnt4, Plekhf1, Nup107, Slc30a3, Syt12, Rmp64, Stc1, Slx9, Mpz, Brd9, B3galt5, Nelfa, Wrnip1, Cfap126, Rtkn2, Fam216a, Rnf157,
Kiz, Sirt6, Ak6, Rad17, Gcsh, Lcat, Spaca6, Tmem89, Gcn1, Lhfpl2, Flt3l, Zcchc8, Rbmxl1, Ost4, Epg5, Adamts5, Lrrc8b, Taok1, Recql4, Lnx1, Tcam1, Gnaz, Tedc1, Ipmk, Npat,
Agpat1, Gng12, Mtss1, Phf24, Eaf2, Tmed5, Pigs, Dhtkd1, Trip12, Pcbd1, Ppp1r37, Kcnab3, Sh3pxd2b, Pls3, Usp38, Col16a1, Nudt3, Fxyd5, Sec14l2, Pfkfb4, Metap1d, Meis2, Tmod1, Ube3a, Golga5,
Slc35e3, Tceal8, Sned1, Wdr24, 2810021J22Rik, Macir, Cbll1, Col8a1, Fhit, Prmt9, Dcp2, Alkbh6, Ttc23, Sele, Zik1, Adamts8, Orc1, Ptafr, Kifc5b, Zbed3, Abhd17b, Tspan11, Fth1, Igfbp2, Palb2,
Tra2b, Glce, Cilp, Atp11a, Ell, She, Helb, Taf8, Kcne4, Tnfrsf1a, Pick1, Usp46, Apoo, Zfp639, Zfp455, Lifr, Pla2g6, Mettl4, Nop53, Caml, Zfhx3, Pltp, Nol11, Gm42688, Cep170,
Zbtb49, Ablim1, AB124611, Mrpl39, Rbm25, Tnfsf10, Rad54l, Sptbn1, Slc31a2, Ap2s1, Ddx17, Acvr1, Slc41a3, Nap1l4, Efnb2, Vps13b, Mxra8, Plk2, Mon2, Blcap, Poglut1, Zfp120, Sp1, Snrpa1, Cavin4,
Tnrc6c, Washc3, Ccni, Scx, Upb1, Spag8, Celf2, Igsf3, Ttk, Atg16l1, Pde4dip, Nxpe2, Psmb8, Tank, Ier5l, Mturn, Tmem138, Dpp4, Ptgis, Mbd2, Dmtf1, Gca, Hadha, Nsmaf, Mapk10,
Zfp281, Pi16, Traj27, Dapk1, Zfp91, Thrb, Pkp4, Ptgfrn, Ms4a4d, Cplx2, Marchf6, Pdcd7, Prrg2, Slc50a1, Cdc123, Ptbp2, Smim26, Lage3, Zc3h18, Zbtb25, Ryk, Rgs5, Snx10, Sbk1, Pced1a,
Cbr1, Axl, Pinx1, Gpr135, Lap3, Sdha, Slc26a11, Mllt6, H2-K1, Atp8a2, Bclaf1, Piezo2, Tnfaip3, Cbln3, Foxm1, Clip3, Gpr39, Odf2, Gm29094, Tsc22d1, Sec11c, Rexo5, Ube2e2, Dst, Bbs10,
Jdp2, Cep250, Ptpn6, Gsk3b, Clcn3, Pkn3, Amer1, Fbxl6, Wdr54, Srsf3, Dnaja1, Cacna2d1, Anapc5, Ablim3, Prkra, Rtn4ip1, Wdr3, Nars2, Gpkow, Has2, Nln, Nos3, Lin9, Ralgapa1, Il17d,
Col6a3, Crat, Chrm5, Napg, Ccdc91, Alox5, Mmgt2, Fcsk, Nelfb, Asxl3, Akt1, Zfp946, Slc39a13, Eefsec, Sfrp2, Xab2, Phf12, Cxcl5, Tfrc, Ifit1bl2, Eif6, Rhbdf2, Nppc, Sdf2, Dnajc4,
Krit1, Zfp286, Zfp346, Zcchc7, Abtb1, Adamts2, Apbb3, Rpl29, Trmo, Afg2a, Fbf1, Ttc13, Trim17, Zbtb38, Mkrn1, Art4, Nuak1, Fxr2, Dennd4a, Mdfic, 1700001K19Rik, Ubqln2, Hnrnpr, Hoatz, Cemip2,
Pigt, Map3k7, Cdk6, Kif6, Adrb2, Pcgf6, Snapc1, Rbm14, Hook2, Spesp1, Mcur1, Tmem184c, Morf4l1, Tmem119, Mmp9, Mfn2, Rcan3, Ankrd13a, Man1b1, Msantd3, Alad, H2ac11, Pdgfb, Gm15446, Enkd1,
Bltp3b, Uqcrfs1, Btbd19, Nkain1, Cmtr1, Sgtb, Msra, Dhx35, Rnf122, Gpatch2, Pals2, Psmb6, Shf, Ctsk, Tbc1d23, Syn1, Slmap, Spast, Gnl3, Hps6, Wdr7, Zcchc4, Smpd5, Pepd, Tbc1d14,
Pla2g2c, Sh3tc2, Gtpbp4, Ipo11, Tmem266, Timm8b, Gramd2b, Pkn1, Pex26, Jmjd6, Npr3, Ccnl2, Sh3bp1, Cep68, Cdip1, Igsf10, Ahi1, Utp18, Dbn1, Dusp2, Tlr3, Dcun1d4, Dpp7, Eya3, Mxd1,
Ube2h, Poc1a, Gfpt2, Arvcf, Hikeshi, Stard5, Zbtb8a, Mcrip1, Ankrd9, Gpi1, Foxp1, Angptl1, Dzank1, Ppp2r1b, Garem1, Rpl7, Polr2m, Pde4d, Pds5b, Ube2k, Tspan13, Fam217b, Bri3, Rpl23a, Triqk,
Api5, Fgd1, Ift25, Psmc5, Bcl9l, Gltp, Pfdn6, Zdhhc13, Txlnb, Ndufs1, Sgce, Ndfip2, Copb1, Nol7, Nudt17, Eif4e, Rhbdf1, Btbd7, Gid4, Atp5po, Clec10a, Spryd3, Dll4, Gap43, Slc41a1,
H2-Q4, Parm1, Rnf17, Rab20, Mcu, Gabpa, Nr3c2, Ep300, Cenpm, Asb18, Myzap, Ier5, Ifngr2, Vapb, Sgo1, Ednra, Galnt18, Zfp944, Tle1, Smim41, Abl1, Stx17, Gli1, Slc1a4, Brwd3,
Mmp28, Dtymk, Ctu1, Pde12, Vwa1, Shpk, Dipk2b, 4930507D05Rik, Sf3a1, Zfp575, Gosr1, Lbp, Birc5, Sirt1, Zzef1, Rhbdd3, Mtmr12, Mpdz, C1d, Hdac9, Mmut, 1700010I14Rik, Kctd10, Pik3c2b, Smim29,
Def8, Gdf1, Myct1, Tstd2, Swi5, Pglyrp1, Trps1, Tbce, Eva1a, Sema6d, Nicol1, Rhot1, Dclre1b, Fam20c, Fndc7, Chd3, Cdca3, Bcor, Ulk2, Psmb7, Setd5, Chmp4b, Eif3f, Rassf3, Mettl25b

Transcription factor: Gtf2b (general transcription factor IIB)
